Organism: Escherichia coli K-12
Source: Gene Ontology annotations
Aspect: biological process
Evidence codes: IMP mutant phenotype

Genes annotated directly (1):
- mpaA (murein tripeptide amidase A): involved in, IMP PMID:12511517

GO term: glycopeptide catabolic process
The chemical reactions and pathways resulting in the breakdown of glycopeptides, a compound in which carbohydrate is covalently attached to an oligopeptide composed of residues of L and/or D-amino acids. The term usually denotes a product of proteolytic degradation of a glycoprotein but includes glycated peptide.
Identifier: GO:0009050
Synonyms: glycopeptide breakdown; glycopeptide catabolism; glycopeptide degradation
Parent terms: is a carbohydrate derivative catabolic process
